# GOBP_DENDRITE_EXTENSION

Organism: Homo sapiens
Source: MSigDB 2026.2.Hs, GO biological process

dendrite extension

Members (33):
- CACNG7 (calcium voltage-gated channel auxiliary subunit gamma 7)
- CYFIP2 (cytoplasmic FMR1 interacting protein 2)
- CPNE6 (copine 6)
- SYT3 (synaptotagmin 3)
- SLC9A6 (solute carrier family 9 member A6)
- SYT4 (synaptotagmin 4)
- SYT1 (synaptotagmin 1)
- RIMS1 (regulating synaptic membrane exocytosis 1)
- ITSN2 (intersectin 2)
- PLAA (phospholipase A2 activating protein)
- CDKL3 (cyclin dependent kinase like 3)
- RIMS2 (regulating synaptic membrane exocytosis 2)
- NEDD4L (NEDD4 like E3 ubiquitin protein ligase)
- SYT17 (synaptotagmin 17)
- SH3GL2 (SH3 domain containing GRB2 like 2, endophilin A1)
- CPNE5 (copine 5)
- WASF1 (WASP family member 1)
- SLC23A2 (solute carrier family 23 member 2)
- PRKN (parkin RBR E3 ubiquitin protein ligase)
- LLPH (LLP homolog, long-term synaptic facilitation factor)
- OSTN (osteocrin)
- BCL11A (BCL11 transcription factor A)
- UNC13A (unc-13 homolog A)
- MUL1 (mitochondrial E3 ubiquitin protein ligase 1)
- CPNE8 (copine 8)
- CYFIP1 (cytoplasmic FMR1 interacting protein 1)
- TMEM108 (transmembrane protein 108)
- RNF157 (ring finger protein 157)
- AUTS2 (activator of transcription and developmental regulator AUTS2)
- CPNE9 (copine family member 9)
- SMURF1 (SMAD specific E3 ubiquitin protein ligase 1)
- RASAL1 (RAS protein activator like 1)
- SYT2 (synaptotagmin 2)

Exact source: GO:0097484
